Phenotype: increased Argonaute-associated RNA length
Species: Schizosaccharomyces pombe
Database: PomBase single-locus phenotype annotations
Description: A phenotype in which small RNA molecules physically associated with the Argonaute protein (Ago1) are longer than normal.
Identifier: FYPO:0003093
Synonyms: increased length of Argonaute-associated RNA; increased length of Argonaute-associated small RNA
Parent terms: is a abnormal phenotype

Genes whose perturbation gives this phenotype (1):
- tri1 (CAF1 family ribonuclease): tri1delta (deletion, gel electrophoresis) PMID:24095277
